P11.pap
Caenorhabditis elegans, Alliance of Genome Resources curated wild-type expression

post-embryonic cell of pedigree P11.pap, only present in male animals.

Identifier: WBbt:0007821
Parent terms: is a male-specific anatomical entity; is a post-embryonic cell

Genes expressed here (2):
- lin-17 (Frizzled-4): (L3 larva Ce, in situ reporter) PMID:19154732; (Nematoda Life Stage, in situ reporter) PMID:8804313
- mab-5 (Homeobox protein mab-5): (Nematoda Life Stage, immunohistochemistry) PMID:8103754
